Organism: Rattus norvegicus
Source: Gene Ontology annotations
Aspect: biological process
Evidence codes: IBA biological aspect of ancestor; IDA direct assay; IEA electronic annotation; IMP mutant phenotype; ISO sequence orthology; ISS sequence or structural similarity

Genes annotated directly (7):
- Abcd2 (ATP binding cassette subfamily D member 2): involved in, ISS; IEA; ISO
- Ephb2 (Eph receptor B2): involved in, IDA PMID:33722292
- Ezh2 (enhancer of zeste 2 polycomb repressive complex 2 subunit): involved in, IMP PMID:27690696
- Macir (macrophage immunometabolism regulator): acts upstream of or within, ISO | involved in, IBA
- Mir140 (microRNA 140): acts upstream of, ISO
- Ppara (peroxisome proliferator activated receptor alpha): acts upstream of, ISO
- Zc3h12a (zinc finger CCCH type containing 12A): involved in, ISS; IEA; ISO

Genes annotated directly: acts upstream of or within, ISO (4):
Spink7, Il1r2, Pla2g10, Cuedc2

Genes annotated directly: involved in, ISO (21):
- Stat3 (signal transducer and activator of transcription 3)
- Mir98 (microRNA 98)
- Lilrb4 (leukocyte immunoglobulin like receptor B4)
- F2 (coagulation factor II, thrombin)
- Ikbkb (inhibitor of nuclear factor kappa B kinase subunit beta)
- Nfkb1 (nuclear factor kappa B subunit 1)
- Chid1 (chitinase domain containing 1)
- Mir146a (microRNA 146a)
- Hmox1 (heme oxygenase 1)
- Mir26a1 (microRNA 26a-1)
- Rela (RELA proto-oncogene, NF-kB subunit)
- Nlrc3 (NLR family, CARD domain containing 3)
- Mir136 (microRNA 136)
- Prkca (protein kinase C, alpha)
- Extl3 (exostosin-like glycosyltransferase 3)
- Nfkbia (NFKB inhibitor alpha)
- Mir93 (microRNA 93)
- Pdcd4 (programmed cell death 4)
- Sirpa (signal-regulatory protein alpha)
- Trem2 (triggering receptor expressed on myeloid cells 2)
- Zfp36 (zinc finger protein 36)

Genes annotated directly: involved in, ISS; ISO (4):
- Abcd1 (ATP binding cassette subfamily D member 1)
- Apod (apolipoprotein D)
- Chrna7 (cholinergic receptor nicotinic alpha 7 subunit)
- Mefv (MEFV innate immunity regulator, pyrin)

Genes annotated directly: involved in, IEA; ISO (4):
- Appl2 (adaptor protein, phosphotyrosine interacting with PH domain and leucine zipper 2)
- Adcy7 (adenylate cyclase 7)
- Pycard (PYD and CARD domain containing)
- Jak2 (Janus kinase 2)

GO term: negative regulation of cytokine production involved in inflammatory response
Any process that stops, prevents or reduces the frequency, rate or extent of cytokine production involved in inflammatory response.
Identifier: GO:1900016
Parent terms: is a negative regulation of cytokine production; is a regulation of cytokine production involved in inflammatory response
Regulates: negatively regulates cytokine production involved in inflammatory response
